GO term: negative regulation of hormone secretion
Species: Bos taurus
Database: Gene Ontology annotations
Description: Any process that stops, prevents, or reduces the frequency, rate or extent of the regulated release of a hormone from a cell.
Identifier: GO:0046888
Synonyms: down regulation of hormone secretion; down-regulation of hormone secretion; downregulation of hormone secretion
Parent terms: is a negative regulation of cell communication; is a negative regulation of signaling; is a regulation of hormone secretion; is a negative regulation of secretion by cell
Regulates: negatively regulates hormone secretion
Child terms with annotated genes: negative regulation of gonadotropin secretion (3); negative regulation of peptide hormone secretion (14); negative regulation of steroid hormone secretion (3); negative regulation of testosterone secretion (1)
Aspect: biological process
Evidence codes: IDA direct assay

Genes annotated directly (1):
- CHGA (chromogranin A): involved in, IDA PMID:9294131

Further genes annotated to more specific terms (19):
- ABCC8 (ATP binding cassette subfamily C member 8)
- ADRA2A (adrenoceptor alpha 2A)
- CRY1 (cryptochrome circadian regulator 1)
- CRY2 (cryptochrome circadian regulator 2)
- DRD2 (dopamine receptor D2)
- FKBP1B (FKBP prolyl isomerase 1B)
- FOXO1 (forkhead box O1)
- GH1 (growth hormone 1)
- GHRL (ghrelin and obestatin prepropeptide)
- GJA1 (gap junction protein alpha 1)
- INHBB (inhibin subunit beta B)
- IRS1 (insulin receptor substrate 1)
- KCNB1 (potassium voltage-gated channel subfamily B member 1)
- KCNK9 (potassium two pore domain channel subfamily K member 9)
- LEP (leptin)
- NPVF (neuropeptide VF precursor)
- PIM3 (Pim-3 proto-oncogene, serine/threonine kinase)
- SIRT4 (sirtuin 4)
- SRRM3 (serine/arginine repetitive matrix 3)
